Organism: Homo sapiens
Source: miEAA, miRTarBase mature

microRNAs (43):
- hsa-miR-101-3p
- hsa-miR-185-5p
- hsa-miR-3125
- hsa-miR-3150b-3p
- hsa-miR-3154
- hsa-miR-3175
- hsa-miR-3179
- hsa-miR-3190-5p
- hsa-miR-3202
- hsa-miR-320e
- hsa-miR-3916
- hsa-miR-3926
- hsa-miR-4275
- hsa-miR-4306
- hsa-miR-4428
- hsa-miR-4476
- hsa-miR-4533
- hsa-miR-4639-3p
- hsa-miR-4644
- hsa-miR-4747-5p
- hsa-miR-4784
- hsa-miR-4793-3p
- hsa-miR-5196-5p
- hsa-miR-548p
- hsa-miR-548s
- hsa-miR-582-5p
- hsa-miR-6134
- hsa-miR-621
- hsa-miR-6504-3p
- hsa-miR-6510-5p
- hsa-miR-6731-5p
- hsa-miR-6770-5p
- hsa-miR-6777-5p
- hsa-miR-6859-5p
- hsa-miR-6876-5p
- hsa-miR-6880-5p
- hsa-miR-6889-5p
- hsa-miR-7515
- hsa-miR-769-5p
- hsa-miR-7703
- hsa-miR-8085
- hsa-miR-8485
- hsa-miR-9500

microRNA set: PABPC1L2A
